decreased left ventricle systolic pressure
Rattus norvegicus, Rat Genome Database, Mammalian Phenotype annotations

decrease in the pressure in the left ventricle as the heart contracts and pumps blood into the arteries

Identifier: MP:0003822
Synonyms: reduced left ventricle systolic pressure
Parent terms: is a abnormal heart left ventricle pressure

Genes whose perturbation gives this phenotype (1):
- Il36rn (interleukin 36 receptor antagonist): PMID:32048631
